# MTA3 (part 4 of 4)

Organism: Homo sapiens
Source: Harmonizome dataset ENCODE Transcription Factor Targets
Set type: transcription factor
Association: target gene-transcription factor associations by binding of transcription factor near transcription start site of gene
Measurement: transcription factor DNA-binding by ChIP-seq

metastasis associated 1 family, member 3.  (NCBI Entrez Gene Database, 57504)

Genes, continued:
TCERG1, NUMA1, SDHB, SUPT16H, NAE1, COQ9, PRPF8, EID2B, SLC25A39, SNRNP27, CDC25C, TENT5A, POLD1, CARNMT1, YOD1, MPC1, MRPL32, H4C5, PRMT6, TFB1M, SH3RF3, PATL1, NEDD4L, MTA2, THEM4,
BTLA, CD72, MYO9B, PGAM5, MFN1, JRK, ASB16-AS1, MIR33B, SESN1, ERLEC1, RMI1, NIF3L1, RBM22, ALG6, PIAS1, LRRK1, AGO1, FEM1A, TSEN54, PHF23, LEMD3, LRRC57, SYNGR4, SLC15A3, PAXIP1,
SUCO, DOK2, SEC24B-AS1, CNPY4, AP1S2, ZMIZ2, PRRG4, ETFRF1, NUP210L, FGFBP3, METAP1, TMEM67, PAN3-AS1, RPGR, NKTR, ARL6IP4, TAMM41, CBLB, H3C1, RBBP9, BAG1, RBM12B, TAF7, TRIM14, C7orf25,
TUBA8, TJAP1, DNAJC9-AS1, FNDC11, RBX1, MIR3150A, JADE2, FBXL14, GPAM, ARGLU1, GEMIN4, UBE2V1, ZNF236, TPRA1, TMC6, SERTAD3, GOLGA5, TOPBP1, CDCA5, ICA1L, CFLAR, COL9A2, SFXN5, ITM2A, RPP14,
RAET1K, LEPR, PCLAF, ZNF22-AS1, CFAP276, ZFTRAF1, FBXL5, PAQR7, XYLT2, SNORA24, SNORA13, RNF168, RRM2B, OST4, TSR3, MLH3, PARP8, CD200, WIPF1, ZNF324B, ENTPD4, ZBED4, GOPC, LAPTM4A, PRKAR1B,
TRAF3IP2, DOK1, SNORA48, MED13L, ADCK1, TACC3, APOBEC3F, CHST14, SMPD2, MRPL2, MRM1, SINHCAF, KLHL8, OGFRL1, SSR3, PIGC, EIF2S1, POLR3B, NDUFB3, DHCR7, H3C11, MYDGF, RBM18, ROPN1L, SLC10A7,
ANKS3, POC1B, SLC16A5, PPP1R12A, STAU1, IL22RA2, ANAPC5, TMEM127, HDAC8, DNAJC21, ATXN7L2, GTSF1L, GYPC, P2RY8, SSH1, PLEKHA8P1, SIRT7, OAZ1, HAUS1, ARMCX5, LOC285484, AGPAT1, PIP4P2, PPTC7, VHL,
FADS1, ARRB2, KLHL22, CD22, SV2B, SUB1, AP2M1, CPSF7, ALOXE3, CBFA2T3, ACAT2, VPS41, SERBP1, NUDT9, ADPGK, MAFG, WDFY4, TMEM209, TERC, ARID5A, VAMP2, LOC100505549, SCARF1, SZRD1, BCAT1,
XTBD1, ZNF280D, KIF18B, CCT2, TMEM9, ZNF333, CENPS, AIP, RECQL, ITGB8, POLR2J4, TLK2, C1R, SEPHS2, SPN, CTSC, MTMR3, BACC1, SNRPC, HNRNPA0, GOLM2, GPN1, WBP1, SGTB, LAIR1,
MUC17, DPY19L1, SMG7-AS1, HMGN4, MYO1E, ZC2HC1A, INTS6L, ABTB2, MFSD11, CDK2, AKTIP, SPTY2D1, SREK1, LAMP1, H2AC15, ARID4B, FSD1L, VCPKMT, SLC35A4, BMPR1A, RB1, TNIP1, CEMP1, RARS2, PIH1D2,
LOC100130298, FLYWCH2, SBDSP1, METTL9, CDKN2D, LCP1, RSL24D1, DRG2, ARL6, MLLT6, BSDC1, CCDC82, DGUOK, DPAGT1, COQ8B, PYROXD1, KIF21A, PAM, SKIDA1, CDC27, TBCE, ZNF45, MRPL55, MRPS16, NCOR1,
INTS12, C1orf35, CRYL1, PEX11B, DBP, CISH, RPL6, RFC3, H2AC6, RELL1, TBC1D14, SF3B1, TMEM237, STN1, EXOSC6, PKNOX1, ISG15, CNIH1, VPS29, PRTFDC1, DNAH1, PMS2P1, NDOR1, TGS1, LRRC41,
MCEMP1, MIR320A, WBP11, TBC1D23, PLAUR, UBLCP1, SDSL, NBR2, TYMS, EGR1, KCMF1, SUPT5H, FBXW7, DRAP1, RNF151, STIMATE-MUSTN1, PRDX6, TET2, POLQ, EIF4EBP3, RBSN, NKAPD1, C12orf57, XKR8, ZNF282,
PAN3, MIR4505, L3MBTL4, ZBED5, BORA, ERGIC1, RNF19B, SRSF2, SNORA7A, ITPK1, TTC13, AGTPBP1, SRP9, RING1, CLEC2D, TRMT2A, CAB39, ST3GAL3, SSNA1, UFM1, MTMR2, MIR4645, CRB2, ZC3H12D, FCHSD2,
SAMD4B, MBNL1, UBE2N, INO80D, DAPK1, POU2F1, UBE2Q1, UBE2W, MAP3K7, MYC, LMF2, SPA17, KRABD3, MFSD6, FBXL19, MIR663A, DDX31, H2BC10, GNPAT, KIF24, RNF103-CHMP3, COX20, WDR53, TIMM13, RIC8A,
TSTD2, ELP5, RAB13, CSF2RB, XBP1, CILK1, DDX42, DELE1, HSD17B11, PAGR1, GSN, CACNB3, CHRNA5, CNOT8, ENO4, TMSB10, C22orf15, TDRD7, SNX8, USP42, P2RX5-TAX1BP3, MED15, COX17, RPUSD3, TUBA4B,
VPS45, LTB4R, XRCC5, EIF1, MYBPC2, SOWAHD, H3C6, RMI2, MYB, NFE2L1, ERCC4, MYSM1, NFATC2IP, P4HTM, RAC3, CSNK1G1, RAB11FIP3, LRRN4CL, SNORD138, HEATR5B, HDAC10, C20orf204, GOLGA3, MBD3, RRAGA,
KHDC1, SNAPC2, TUSC2, VRK2, AP1AR, CLK1, IFI16, EEF2, RUNDC1, NME1-NME2, LOC100287015, UBA7, FAM220A, CTU2, C14orf93, FADS2, PARP4, STK25, BOLA3-DT, RIOK2, GIMAP8, MIR3679, RIMKLB, TMEM192, ISCU,
SPCS1, LMAN1, LOC728730, FAM167A, ELK3, ANKRD26, UBE2A, PIGQ, CREM, JUNB, FAM13B, PYCR3, LSM10, VOPP1, LTV1, MIR4754, BAG2, GPATCH2L, PSMD9, RPL3, ANKLE2, FBXW8, HYI, KCND1, ZDHHC24,
TRAPPC11, COXFA4L3, PLK3, TOMM40L, SMAD4, PPP2R1B, RFC4, CIAO2A, ADGRB2, SERHL2, TIMM9, SMYD5, TMEM117, MARCKSL1, SPEN-AS1, UTP20, VSIG10L, KIF3B, SPAG1, GNG10, SYNPO2L, CCDC122, CCR8, DRC9, MSGN1,
HINT3, SAMD1, ZBP1, KPNA3, LINC00339, OTUB1, LOC100131289, UBAP2L, NUP153, SEMA4A, DNLZ, XRCC6, RIT1, MIR1248, ZFYVE1, ZBTB3, MRPS31, KCNK1, MPST, SASH3, CLSPN, BTBD1, ZNF10, G3BP2, H2AC13,
APPBP2, ZMIZ1, ITPRIPL2, TTPAL, TNFRSF10A, TPI1, IRF7, ZFP91-CNTF, MIR4322, NCOA4, SLC35B2, HAPSTR1, STAT5A, DYM, BBC3, NPNT, LOC148413, RPL7L1, FANCF, FRS3, CORO1A, TUFT1, COPG1, MIR3684, KANSL3,
PARN, KATNBL1, CCL5, EVC, ATL3, DDOST, KMO, FEN1, DLG2, FBXO44, CHM, ARHGEF39, UQCR11, ERO1A, NARS2, PIK3R4, FUT2BP, DSG2, C22orf23, EPHX3, PNPLA6, BCKDHB, DHX8, ZNF276, CXCR5,
REEP2, CATSPERZ, CLDN12, COA5, LINC00336, IFITM1, LOC648987, TENT4B, RNF26, MIR1281, EEF1AKMT2, PRR34, CRADD, TTC27, ACADVL, MIR4453, RAPGEF1, NAA15, ADAM8, RFX1, RNASEK-C17orf49, C8orf58, DHX40, PFKFB4, IRAK1,
BASP1, ERO1B, KIF11, DDX28, ST7-AS1, GDPD5, ARF5, VIPAS39, PSMD8, KPNA5, SIDT1, LYST, TAOK1, CYTIP, DHX35, DNPH1, POLE4, NIM1K, MLF2, DIABLO, NOP14-AS1, IP6K2, FKBP1A-SDCBP2, NFIL3, YTHDC1,
SMDT1, ERP44, SMAP2, PARP15, MAMDC4, EDF1, TEFM, PAM16, CCDC106, LRFN4, CFAP53, MIS18BP1, NDUFS7, AURKAIP1, PLCXD2, HEXB, ATG2A, MIR4665, HBP1, PRPF4, CASTOR1, MIR4479, BFAR, CHFR, SDHA,
CASP6, USP37, CFAP20, REPIN1, FOXJ2, PLSCR1, NAGK, MKKS, CYB561D1, H2AX, SETBP1, WSB2, STRBP, MROH6, FBN1, CTNNB1, SNAPC4, RARRES2, MB21D2, IRF5, N4BP1, LMBR1L, OPA1, HDGFL3, ZBED6,
FGF8, TMEM170B, TRPV3, COA3, ELAVL1, ARNT, STOML1, XIAP, GEM, SPRY1, AKR1A1, FYN, TRAPPC10, DHFR, MAPK14, LEKR1, RGCC, PLXNB2, ARMH1, DEPTOR, PDCD1LG2, LOC91450, TNFSF9, ST20, ARL2,
H2AZ2, SUPT4H1, CCL3, CENPW, GK, PSMG1, ATP6V0D1, SNORD12B, GNB1L, SYNGR3, CCDC34, PPP3R1, FAM111B, CDK5RAP1, ATL2, PAPSS1, MYRF-AS1, JMJD7-PLA2G4B, STAT3, KHDC4, CDC42EP3, SENP5, DMXL2, ARHGEF40, PLRG1,
GTF2E2, PCBP2, BRICD5, BMI1, ARL5A, ZBED1, SLMAP, MRPL35, PANK3, ATP8B2, RBFA, MKLN1, SMIM26, ETV7, VKORC1, ANAPC1, FBXO5, LRG1, AFF3, NOL11, CLCN6, AP3S1, NME7, TRIM11, TARS2,
MIR632, MAK16, EIF3D, PPIEL, ANKMY2, TTYH3, MRPL16, APOC2, ETFA, CHI3L2, PEX13, C2CD5, LOXL3, IKZF5, CEP43, LAPTM5, PRDX1, EPHB2, CDC14A, RHPN1-AS1, SPOUT1, SACK1G, LOC63930, TRPV2, TLCD2,
TTC19, B4GALT6, TTC28-AS1, LOC100288181, PLAGL1, DTYMK, AHCTF1, GPR150, PUF60, DIXDC1, SLC52A2, DNTTIP1, COA6, ATP5MK, BBS1, DDX60, MX1, CFAP52, UNC50, MESD, CD44, GTF3C4, CDC25A, MYL6, TBX6,
MBLAC1, ARL6IP5, MIS18A, ETAA1, ZKSCAN4, NDUFV1, SENP3-EIF4A1, MAPKAPK3, PLXNB1, KLF13, ATXN2, MIR4710, PLS1, LRRC24, TRAF3, RPP25, GLUL, NES, AHCY, SHMT2, PEMT, STAP2, GPR107, GTPBP4, CTSZ,
GALNT18, LCORL, TACO1, GIT2, STX6, HSH2D, WDR1, CIB2, SLC27A4, FAM222B, WDR74, POP4, TNFSF13, TMED4, IST1, ERCC6L2-AS1, THAP12, SCAF8, CDIN1, LCMT1, MIR623, TMEM161B, IL27, MYO5A, TRIM52,
CLPP, GPS1, TSSC4, CSRNP2, SPATA2L, GEMIN2, HOOK3, KDM4C, LRCH3, MRPS18C, CCDC86, UBE2E2, MON1B, MTA1, CD48, CRABP2, ZNF335, ZNF468, H4C3, DEPDC4, CCDC14, UIMC1, SHISA5, SEC22B, NT5C2,
RAD51L3-RFFL, SLC25A29, SMARCE1, PET117, REV1, CTU1, TNFRSF19, ALKBH6, THEMIS2, NMT1, COL1A1, TNFSF12, NFKBIE, KIF1B, ATP6V1F, KCTD10, UFSP2, VAMP4, MRPS28, POMT2, IFIT1, KTI12, CLSTN3, CLN5, NRG2,
SBNO2, FAM76B, LOC100128573, MIR718, MTHFD1L, ERF, USP6NL, CDK16, CDK4, H2AC11, CD70, ZNG1E, NDE1, LIN37, CSMD3, DGKD, MIR128-1, IGFLR1, GOLPH3, LPIN3, COA7, FOXRED1, CLSTN1, CLECL1, WRNIP1,
SCT, FAM135A, PACC1, NUDT17, POLR1D, CCL15, LIMD1, PLEKHG1, C11orf24, APPL2, SYVN1, MAPK9, BABAM1, PRELID1, RBMXL1, PRCC, EMD, PDE4DIP, ARPC5L, TCF3, PIK3R3, GAN, SLC7A7, HPS5, MIR4721,
APOL1, PLCL2, RBM5, MIR564, NDUFA7, MED4, ANXA11, RNF181, ZCCHC2, CCNB2, FAM161B, ZNF321P, C22orf39, PEX7, PLCG1, RIPOR2, NSD3, SLC38A12, RPP40, LOC100129034, AFDN-DT, P3H1, CCDC142, TIPARP, LENG9,
MAML1, ABITRAM, CFAP58, CASD1, LSM1, SIRPG, HOXC10, PREPL, AZIN1, ACTR2, GRK2, TMEM164, HDHD3, TCAIM, LOC100129083, SMAGP, MREG, EMC10, JUN, MDP1, BORCS8, STARD7, CEP85, TMCO1, CDIPT,
NKAPL, RAD51AP1, GLIPR1L2, PSME2, PDLIM7, DRC2, FN3K, EID1, NUCKS1, MANEA, SLC27A3, MFSD6L, SIPA1, PMM1, LZIC, MEMO1, MIR150, MIR3652, C1orf220, DHX36, EMC7, GTF3A, TBC1D2, DDX21, PSMC3,
GBE1, RAB8B, RNF32, FOXK2, DNAJB14, TAOK3, GSTT1, IDH3A, TSPAN33, PRSS30P, PSMD2, NDUFA3, PSMB2, MAP4K2, PKN3, LPXN, ADAM19, RPS5, LRRIQ3, BUD23, TSACC, INCENP, SLC44A2, SLC16A6, VTRNA1-3,
ABCF3, OXTR, BRCA2, SLC35G6, AGFG2, TIMM10, SERF2-C15ORF63, LAMTOR3, PCNA, RASSF1, GPSM2, IQSEC1, TMEM277P, ECE1, FAS-AS1, CKS1B, RRAGC, RNF111, TNFRSF4, SLC35C1, PCNX4, NFKBIZ, MIR365A, NUCB2, CPOX,
MTMR10, CNPPD1, ARPC4-TTLL3, JAKMIP1, ARHGAP45, PPP1R13L, NOL3, YDJC, SLC38A7, DNAJC15, HROB, TROAP, LINC00273, MIR25, MRPL38, MIR1229, BLK, QTRT1, XAB2, ESRRA, ALDH2, ANKRD11, AKAP17A, CBX7, VAV3,
DEK, COPB1, GSTK1, PRP4K, SCAF11, CAMLG, SNX1, SNORD56B, CDK11A, KIAA0513, GPN2, ORMDL2, CYBA, AP1M1, DMAC2, PKN1, TMEM40, LINC00526, HOXB7, HTATIP2, RPN2, CARS1, UBE2F-SCLY, IFT70A, RPL21,
ALKBH7, UNC93B1, FTX, TPGS1, SLC43A1, LIN52, RNF146, MIR21, INPP5B, ARMH3, SLC25A30, ARB2A, MIR766, GOLIM4, CLPTM1, HYCC2, POC1B-GALNT4, NMD3, RPLP0, CHIC2, TBK1, LOC100133315, KATNAL1, TXNDC16, ALDH4A1,
NFKBID, DUSP2, SLC43A2, SFXN2, AK2, KAT6B, SRSF7, DANCR, SMIM8, PHF24, MCM5, TP63, SPG21, NDUFB10, CCRL2, LYRM2, UCHL5, SPINT1, AKR1B15, GEMIN8P4, ANXA7, SNORD75, JARID2, AP2B1, SMARCB1,
MOB3C, AURKA, TTC31, TLCD3A, NOL9, LEPROTL1, NUP188, RASAL3, MITD1, DDX56, PFAS, SLFN12, TM2D1, TDP1, SLAIN2, PLPPR2, ABTB1, ACAT1, H2AC8, KLHL18, RNF7, RPL13, THAP11, HSD11B1L, VPS4B,
SNHG3, DDAH2, MTRR, RAB28, MIGA2, LGMN, EXOG, SUSD6, TMEM80, FDX2, TYMP, TMEM97, MRPL1, NPL, EIF6, TRPT1, VPS39, FAM86FP, SNORD32A, AK7, DCTPP1, ARHGAP5-AS1, LOC257396, PSTPIP1, LIN9,
FBXL6, SH2B3, BCRP2, SMTN, MBLAC2, CHDH, BROX, ADRM1, IFT74, ASAH1, MIR4781, BPTF, DHRS13, MCEE, GGT7, CYB5R1, SERPINI1, SLC66A2, ANKRD44, ATP6V1G2, RBM43, SLC7A1, CCSAP, FMNL3, NIPSNAP1,
MAP4K1, DOCK4, USP33, CASP2, ZNF202, CRBN, ZNF148, AMZ2, NOLC1, RHBDD3, HADHA, SDCCAG8, HCLS1, SCAND3, BTK, ADARB2, NADK2, NUDT1, TBC1D15, CBX4, PARVG, SPPL3, PSRC1, SSBP3, SGPP2,
MRPS30, MIR1238, KCTD9, TOP2A, POLR2K, CEPT1, PCGF1, PDIK1L, POLR1F, RPS27A, MIR760, CYTH2, LOC100506844, ARHGAP33, TMEM63A, GATD3, AMACR, FDX1, SEC24A, RPS19BP1, IGF2BP3, LHPP, GTF3C3, UBAC2-AS1, TOX,
TFAP4, USPL1, OAS1, SIX4, ELMOD2, GTF2H1, CD52, C6orf52, MARVELD1, MIR3199-2, NYAP1, UTP6, SPG11, ANAPC4, B3GNT8, PRPF38B, IL15RA, AIFM1, CD248, MSL1, CEP89, CUL3, ATP5ME, ARIH1, LPAR5,
ZCWPW1, PDCD11, TRIP11, GTF2A1, NEK1, ANKLE1, WDFY1, LFNG, RNF169, VCAM1, PFKL, ASB1, SOX9, MELK, LOC100128398, ABCB4, FBXO46, MIR3656, PJVK, NPM2, SGPP1, PEX2, SYS1, CTNNAL1, POLR2A,
RBM28, GPHN, PRKCSH, HIVEP2, PLD6, TRAPPC13, SDHAP3, RFX5, ZNF367, KCNIP2, MIR22HG, KPNA4, C2orf76, NXPH4, RGS6, SNORD60, SNX32, NUCLEOLIN, GSDMB, CPNE9, CFAP410, GATD1, ST6GALNAC4, SPATA4, SPART-AS1,
NPHP4, AMZ2P1, TRMT61A, HOXC6, CCDC77, ZFTA, PFN1, INPP5E, RUSC1-AS1, WDFY2, FIRRM, DDX3X, ZFAND6, ADAMTS6, MLLT11, FAM177A1, KLHL29, USP8, LY6E-DT, EARS2, PTP4A2, GALM, GLRX, SPATA6L, LOC150776,
PRKDC, CPT2, SMARCD2, CAPN1, NKG7, RTCA, MMGT1, AP4E1, LOC100129931, KAT2B, TMEM72-AS1, SELENOO, GPAA1, AK8, SNORD110, RSPH14, DOC2GP, SIRAL2, LINC00494, DBF4, MTIF2, CCDC18, TOX4, GTPBP2, RNF139,
NUAK2, METAP2, TCEA2, ZCCHC3, PIERCE1, VMA12, JAK1, TP53INP1, SC5D, TESC, RUBCNL, AAAS, CALM2, RPL12, SLC27A1, RNMT, TMEM11, ARL2-SNX15, EXOSC9, SPEF1, SPAG16, MMP23B, ZDHHC4, UBE2G1, MTFMT,
NIBAN1, ATP2A3, ATP1B3, PHOSPHO2, NGRN, HMBOX1, PIK3CA, MMUT, DDAH1, ALKBH3, DDX52, DCAF16, TIMELESS, PML, KLHDC4, DEPDC1, NPC2, BUB3, DIP2A, ARHGAP18, TGIF2-RAB5IF, ADGRF3, TESPA1, MIR1292, PARP1,
KDM5C, LRRC3C, RTP4, SLC9B1, ATP6V0CP3, SNRNP200, FKSG29, PWP2, PITHD1, MAFK, LARS1, TMEM129, TMCO6, TEX9, FXYD2, CMC1, SLC25A3, ABCB8, HIPK3, KBTBD8, PINX1, MPHOSPH10, SNX25, ZNRD2, KCTD7,
UBE2L3, CAVIN3, TOMM34, MED19, MAFF, PAF1, FXN, BANK1, OGFR, ZNF283, C12orf75, SLC10A3, NEMP1, NFIC, UBE2D4, CORO6, RPS27L, PLCD3, UPF1, KCNN4, CASP8AP2, MIR3687-1, ANKHD1, VCPIP1, SPAG9,
MFN2, USP1, MCL1, LY86, WTAP, ITPR1, TTL, ACYP1, PPDPF, AGTRAP, ZBTB35, INSC, BBIP1, LINC03040, EFHD1, ALDH6A1, BDP1, ZFP36, TTC7A, PALM2AKAP2, SNORD99, FBXL15, BTD, EEF1AKMT3, CYRIB,
RXFP4, TXNL4B, TRPM7, TMEM184C, HSDL2, ALG1, DPH6, APBB1IP, KEAP1, LZTR1, TEPSIN, ITPRID2, H3P6, SAFB, CFAP36, XPO1, DMWD, USP35, EWSR1, SLC13A3, TSSK3, CHLSN, ZNF385C, DEGS1, NOL4L,
ZNF460, GPI, GSTCD, C21orf58, RNF149, CNP, PSMG4, ATG4B, PACS1, JKAMP, PRMT2, PTPA, FBXL22, SPACA9, WASHC2C, NQO1, LIPT2, PFKP, TMEM183A, ACAD10, VPS37A, NCRUPAR, CRYZ, RECQL5, CD69,
ZACN, SLC26A2, SNAPC1, PRIM1, RREB1, SCARNA16, MAP7D1, QRICH1, SESN3, ORC2, ZMYND8, ILF3, PSTK, CCDC163, DUSP23, MRPL15, WDTC1, KLHDC9, MTX1, SPI1, KCNA2, LXN, MTIF3, MAPKAPK2, COG6,
DCBLD2, CNN2, RNF31, TSLIG2, PDAP1, ZNF350, TMEM106C, IGFBP4, CCNA2, ATP5MC3, CNNM3, MORN4, CDC42EP2, PLEK, HAGHL, SRSF1, CASKIN2, SAPCD2, MAPDA, ASCC1, ARHGAP19-SLIT1, AREL1, ITFG2, SNORA71D, NRXN2,
SH2B1, KIAA0930, PXMP4, SCYL2, DPP7, NDUFB7, BORCS7, CWF19L1, RRP8, POLR2C, ARL15, BRD10, RPS26, GPR15LG, LILRB4, DERL2, MRPL10, NT5M, TMEM167B, VGLL4, CSTF1, SLC35F2, DUSP6, WDR11, DUS2,
DEDD2, AP5Z1, LASP1, CD2AP, NPRL3, SSBP4, MTFR1, MFSD1, MIR4523, HEATR6, TIMM29, SPAG5, CEP20, DOCK7, PANK1, KL, MARF1, PAFAH2, WARS1, NOPCHAP1, UPRT, SEC13, NDUFA5, BLOC1S2, MIMS1,
SMIM20, NTRK1, HDAC4, OGA, EIF3M, VWC2, FARP2, SPRYD7, ZNF182, MIA3, DTL, CLPB, ATF7IP, MDH1, MAPK13, U2AF1L4, PNP, IKBIP, SLC9A5, VPS28, CCNB1IP1, KCNAB2, SF3B4, FBXO22, RPL18A,
RBM45, LINC00265, RABL6, NDUFA2, ERMAP, RNF135, PPP1R7, LSP1, CAPZA2, CREB3L2, OFD1, COG3, FUBP1, PNPLA4, L3MBTL2, GNG5, ATXN7L3B, FOXH1, ZNF3, RICTOR, CDKL5, TMEM14A, LIMS1, SLC46A1, ATF4,
MAT2B, ANKRD12, FAM76A, PIM3, KIAA0319L, NNT, MAP3K1, AIRIM, PDP1, RPL24, SUV39H2, SPRYD4, MKRN2, TIGD6, STAMBP, TRAPPC1, ARHGAP4, HSPA6, RPA3, VCF1, CCNB1, NAA38, PSME3IP1, BNIP2, PYGB,
RIOK1, FAM241A, FAM90A1, SEPTIN7P2, STX4, LOC100134868, SYT11, MICALL1, PRDM10, XRRA1, HGSNAT, MCM4, GALNT6, COG8, CDK5RAP2, MIR152, MS4A6A, SIK3, CD320, DCP2, SLC12A2, SNORD61, RNF13, FUBP3, NAGLU,
MGA, TAPT1, HNRNPUL2-BSCL2, AGAP2, TSPYL2, RBL1, CENPU, BIRC3, CCDC92, SKI, ASTL, CHCHD5, FHIP2B, SKIC3, DIAPH3, NUP43, ITSN2, MIR378D2, RPS6KB1, PRR7, SSBP1, L3HYPDH, NUDC, LINC03033, RAB31,
SPDL1, NR2C2AP, DTD1, TMEM45A, NEIL3, PPP1R27, COMMD2, TADA2A, SLFN11, ACHE, DYNC2LI1, TMEM51-AS1, PCID2, TNFRSF14, MRPS5, DUSP18, SLC1A5, FHIP2A, RAD9A, ING4, TYW1, TACR1, PPP1R14B, ESF1, CRELD1,
EIF3I, FASTKD2, SETD1A, ITPRIPL1, LIAT1, NHLRC4, CPTP, SNORD55, FBXO9, CBL, IQCC, SPCS3, TRAPPC5, TMEM60, CTSO, SLC25A6, UBTD2, CSTF3, SNHG11, IFI27L1, THOC5, LOC100507564, SBDS, PSMA2, MRFAP1,
PTPN1, SNORD50A, ZCCHC17, ZMYND19, DNAJC27-AS1, SNORD34, WDR62, MIR3665, RGL2, MTBP, PPP1R21, DYNLL2, BTG3, CDKN2B-AS1, GOLPH3L, TMT1A, SETD3, IL40, TIMM8A, TRAF1, ZC3H8, CEP170, DRG1, CD53, DHX29,
TBCC, ABAT, PIK3CD, ACTR6, SCAMP2, PTEN, CAPNS1, PIM1, ECSIT, GON7, AKAP13, FANCC, RDX, TFB2M, CXorf65, MIR425, APOBEC3H, ABCA12, ZMAT5, NEDD9, TFPT, SCARNA2, PCMTD1, DDX19A, BID,
PRPF40A, PPM1N, DNAJC22, MGC16275, TOP2B, NEURL2, CDC42EP1, CDC37, POLR2E, FXR1, APP, MIR4493, PTGR2, RTL10, SLC7A5P1, RHEBL1, RP2, ITGB1BP2, ACTN3, TOR3A, PGAP3, ZFAND2B, KATNB1, HLA-H, RAP1A,
GBF1, RAB40C, TMEM35B, DHRS4, CSRNP1, PSD, SDF2L1, TAF2, ORC3, MST1P2, HCG18, MTHFS, KLF16, PELI1, LMBRD1, UTP14A, PIK3R1, IFT22, ARPP19, RAN, SAA2-SAA4, TNKS, RBM41, TMEM186, USP39,
TIMM10B, TNFRSF1A, SEC62, NT5C3B, KIF2C, NKIRAS1, EVI2A, FLVCR1-DT, DPP9, ZNF121, CTBS, ABHD5, NUDT18, MYO1D, RPS6KA5, WDR59, PRKACA, JAGN1, TAF1, EOLA2, PLPP1, TMED2, C1GALT1, MGME1, CELSR3,
TXNIP, GLB1, RRN3P3, FITM2, SERPINH1, DCTN2, SFPQ, SLC39A13, TMTC4, TSC22D4, CNOT11, CLUH, CCDC112, HMX3, CPEB2, FBXW11, TMEM116, C8G, TMSB15B, TAF11, SCD5, KRABD4, PRDX3, MECR, ATF3,
FKBP4, NIN, CFAP263, PPFIA3, ENTPD7, DUSP19, KIAA2013, RHNO1, ACTR8, C1orf50, FOXO1, EFCAB6, AK9, DCAF5, RWDD2A, GRK5, YWHAZ, EIF4A3, BMP4, KNOP1, WDR73, KLHDC2, TLE6, GCDH, HECTD4,
ATPAF1, MRPL42, MTF2, PPARD, PARP10, ZNF433, TENT2, ANLN, KDM3A, IFFO2, SAMD12, PGM3, SLK, LRP2BP, MICALL2, LOC143666, PPP1R15B, PFKM, ST20-MTHFS, BCAS4, PKM, REX1BD, LOC100130992, VAMP1, DARS2,
TOMM6, CYB561, MAPK1, WDR77, CORO7-PAM16, GFOD2, HAT1, FBF1, TNFAIP1, KLRD1, CRY1, LCN15, DHX37, FHIP1B, UBXN6, CNPY3, INSM2, HIVEP1, TEN1-CDK3, MIR3655, SNORD77, ISM2, TUBB2A, STOX1, ANKRD34A,
SCAF1, UTP15, LINC02389, DNA2, RPL32P3, HNF1B, RNASEH1, ARF1, KAT7, MIR4638, METTL2A, ABHD13, SLFN13, SLC61A1, SH3YL1, MBD2, LETM1, STAG3, NPM3, CRIP1, UQCRC2, UFL1, CCNJ, MAEA, TBC1D8,
MKNK2, MRM2, TAF1A, SCO1, CRACR2A, C4orf33, SECISBP2, RSPH1, PRIMPOL, RALB, PRR13, WASHC2A, ING1, CDK10, PNO1, THAP1, NHEJ1, ZNF207, SMIM19, NDUFB4, MLLT10, MEAK7, TNRC6A, MIR4746, FKTN,
STRN, DDB1, MGST2, MAGED1, TMEM230, RPS7, ACADS, ACSF2, NUDT13, MIR146B, SDF4, HACE1, ING3, REEP5, COASY, BCS1L, RPL13AP5, CNEP1R1, SCAMP1, IL10RA, TRIM25, MIR4769, ETHE1, LINC00309, NR2C2,
FBXO10, PFDN1, DNAJC8, ERMARD, BHLHE40, ANKRD36B, PPP2R5B, ARIH2, CBX6, CABLES2, MORN5, FBXL17, SLC25A19, CUL4A, INCA1, PTCRA, IL3RA, GTF3C1, CCNDBP1, OARD1, SPAG4, SDE2, ARHGEF18, MARCHF8, ABCC10,
EBAG9, TBC1D12, ALMS1, G6PC3, MARVELD2, IRF2, AFDN, TRAF6, RNU11, NCALD, CERK, ATRIP, ABCD3, SEL1L3, BOP1, ERN1, HNRNPK, ODF2L, CYB561A3, NOAZFP, EIF1B, STAMBPL1, PIGW, CMKLR1, CDC40,
LITAF, ZNF277, ACOT13, RNF141, CBX3P2, ACTR5, INVS, KCTD13, BEND6, GPR180, CCDC42, ZBTB18, PHF19, FBXO48, MIR301B, NSUN6, GDF7, TMEM131L, SPTLC3, NFKB1, DIAPH1, PHAX, SRSF4, DDX39B, ZNF25,
ORC1, TFCP2, BDNF-AS, FAM193B, FEM1C, TATDN1, ADD3, CLIC6, NOA1, NDUFS6, ZNF169, NRADDP, ZNF394, TMC8, CKB, DCP1B, TMEM18, OBI1, RMND5B, TCHP, ACAD9, DERL3, HSD17B12, C5orf34, UBE3B,
DNASE1, ZC3H10, MCRIP2, CCDC62, FBXW4, PTPN2, CLEC16A, TOMM20L, RBCK1, MSANTD3, ARRB1, P3H2, CNOT2, FDPS, ZNF317, RAB14, EIF2S3, KIAA1191, CNST, DOCK11, HELZ, TTC9, ATP6V1B2, ERGIC2, FBXL9P,
SLC60A2, TMEM259, CDC42BPB, KATNA1, ARHGEF17, BRD8, CTDSP2, UBE2E1, INO80B, PCYOX1, SETD7, SLC4A2, URM1, TIMM8B, PTCH2, MYCBPAP, CDKN2B, SNTA1, TRA2B, EFNB2, PYCR1, GRK4, SMARCAL1, MIR4321, TOMM7,
RETSAT, TMEM123, SNORA71E, ABI2, TPCN1, ELAVL3, ARPC2, CCDC47, ZDHHC7, NUP54, APC, TBC1D31, RIPOR1, SRP14, ADPRS, EXPH5, AAMDC, NAPG, RAB10, COPS3, RPP38, MRE11, COX8A, MAD1L1, TMEM256,
SLC25A37, SRSF6, CAMTA1, MEA1, PRDX2, UBE2B, SZT2, BLOC1S6, DBT, ABCA15P, SUSD3, SAYSD1, NT5DC2, CYB5R5, PRPF3, TNFRSF10B, PPIL3, IQGAP2, CIDECP1, MMAB, SMG6, PNISR, BNIP5, C20orf144, BARD1,
RUFY2, ZNF260, POLR2H, VPS11, INSIG1, ING2, PITPNB, MRPL21, GP1BA, RAB5B, AK4, COP1, PICALM, QTMAN, EZH1, GON4L, FAM120AOS, CD28, SLBP, TOR4A, TACSTD2, NFYB, DGAT2, TUBA1B, GPR15,
CD46, MTFP1, MIOS, CCT6A, COPS2, FGF22, KCNMB1, ANKRD28, CENPH, PDHA1, BICD2, ARPC3, F11R, ITPR2, SMARCA2, ATAD2, LRIG2, OCIAD1, SLC25A12, GAPVD1, GSTO1, CAV2, CEP44, ATOSB, UCHL3,
USP24, MAN2B1, FRMD6-AS1, SPPL2B, RPL21P28, MAPKBP1, SETD9, EXD1, ZNF33A, PIAS3, MTPAP, CABLES1, MARCHF5, CREBBP, DNASE2, EME2, TNFRSF12A, C12orf43, WDR33, GAB1, NSFL1C, LOC100288069, DENR, ZNF408, COTL1,
WEE1, PIK3IP1, IKZF1, AKAP10, SV2A, CCDC146, MAN2A1, PCSK4, IL23R, UHRF2, PSMG3, MSRB2, IGF1, STK26, HINT1, SLCO5A1, CASC3, HLTF, KBTBD6, PSMD11, BLOC1S1-RDH5, SAAL1, SNAPC3, ELP2, H2BC11,
HTRA4, WASHC3, PCGF3, ZCCHC7, SAXO6, LOC100130950, LNPK, DMAC1, SLTM, HIGD1B, CLNS1A, AGK, CIRBP-AS1, LAMC1, SLC9D1, PARP12, RPL14, EIF2A, EIF3L, PIGY, MED9, CALHM2, ABL1, LOC100129361, SLC25A20,
MAP3K8, ZDHHC16, SAT2, MAP3K20, KLF7, WWTR1-AS1, CLK2, FGF14-IT1, SPRYD3, YRDC, PMAIP1, CEP41, MROH8, HAAO, DNAJC2, SLC2A4, SAP18, ST6GALNAC6, H2BC5, CBR4, TRAF5, PIAS2, ZNF263, CLMB, STOML2,
MSH4, SAV1, TSPAN4, THAP9, ARHGEF2, FAM8A1, KICS2, DBI, CDC23, DDIAS, ZNF319, WDR37, MED10, COG5, STX12, CSAD, SP100, TCP11L2, FRYL, PLA2G4C, PPP3CC, TNK2, CACNA1E, CCDC12, SMC2,
QNG1, STAM2, TRIT1, CTC1, NSMCE2, FAM131A, NIPA2, UBA3, TRDMT1, TSNAXIP1, OXLD1, ENTR1, PIK3C3, SLC7A5, ZNF461, SLAIN1, MTERF4, SEPTIN8, EXOSC10, ARL3, H2AC17, TMEM170A, IER2, MICOS10, ZNF33B,
TRIM4, FAM215A, ADIPOR2, SDHD, ACBD5, GTPBP1, GOSR1, TLN1, CCL4, LGALS9, ARFGAP2, COQ5, PPP1R3D, MOGS, GPBP1L1, COMMD4, NCBP1, FLOT2, RPS25, LOC100131655, RNLS, AKIRIN2, UQCRQ, TMEM50B, BBS5,
INO80B-WBP1, MAP3K9, MIR574, EXOSC1, STC2, CHMP7, FAM162A, AP1S3, LOC400958, MBIP, KLHDC3, MIR615, TMEM91, DMAC2L, RAB5C, POLD4, YKT6, MIR4285, TMUB2, CLINT1, XPNPEP1, SEC11A, FUZ, SARS2, OAZ2,
C17orf58, RNF103, UBE2D1, TM6SF1, ATF7IP2, RAB30, CCNYL1, RPL4, ZC3H3, IQCH, HSCB, CIDEB, KNL1, WNT11, ID2, P2RY1, MCOLN1, TPD52, YWHAH-AS1, NDUFB5, TMLHE, HSF2BP, CARMIL2, SMIM14, LYSMD4,
ROGDI, CNOT4, HSPBAP1, HNRNPAB, ASNS, BORCS7-ASMT, WDR47, LOC100506746, MYEF2, SNX29, NINJ1, GDPD1, MTMR9, INHBA, AP4M1, WDR43, MIR1181, MIR320C1, RNPC3, NRSN2, NLRC4, MIR4482, MSN, HERC1, SLC12A6,
RELA, SEPTIN7

Link: http://www.ncbi.nlm.nih.gov/gene/57504
